# Appendicular spasticity

Organism: Homo sapiens
Source: Human Phenotype Ontology gene annotations
Further genes annotated only to more specific terms: 432

A type of spasticity that affects one or more limbs (arms or legs).

Genes with this phenotype in their diseases (34):
- ALS2 (alsin Rho guanine nucleotide exchange factor ALS2): juvenile primary lateral sclerosis (OMIM:606353, 3/3)
- ISCA2 (iron-sulfur cluster assembly 2): Multiple mitochondrial dysfunctions syndrome type 4 (ORPHA:457406, very frequent)
- AIMP1 (aminoacyl tRNA synthetase complex interacting multifunctional protein 1): leukodystrophy, hypomyelinating, 3 (OMIM:260600, 7/7)
- ACER3 (alkaline ceramidase 3): alkaline ceramidase 3 deficiency (OMIM:617762, 2/2)
- KLHL20 (kelch like family member 20): neurodevelopmental disorder with early-onset seizures, facial dysmorphism, and behavioral abnormalities (OMIM:621390, 2/2)
- GLYCTK (glycerate kinase): D-glyceric aciduria (OMIM:220120, 1/1)
- ATN1 (atrophin 1): congenital hypotonia, epilepsy, developmental delay, and digital anomalies (OMIM:618494, 2/8)
- FDXR (ferredoxin reductase): multiple mitochondrial dysfunctions syndrome 9B (OMIM:620887, 1/1)
- CAPN1 (calpain 1): autosomal recessive spastic paraplegia type 76 (OMIM:616907, 1/1)
- FCSK (fucose kinase): congenital disorder of glycosylation with defective fucosylation 2 (OMIM:618324, 1/2)
- DNM1 (dynamin 1): developmental and epileptic encephalopathy, 31B (OMIM:620352, 1/1)
- DPH5 (diphthamide biosynthesis 5): neurodevelopmental disorder with short stature, prominent forehead, and feeding difficulties (OMIM:620070, 1/5)
- KIF1A (kinesin family member 1A): intellectual disability, autosomal dominant 9 (OMIM:614255, 1/1)
- GTPBP2 (GTP binding protein 2): Jaberi-Elahi syndrome (OMIM:617988, 1/2)
- TRAPPC12 (trafficking protein particle complex subunit 12): early-onset progressive encephalopathy-hearing loss-pons hypoplasia-brain atrophy syndrome (OMIM:617669, 3/3)
- NSRP1 (nuclear speckle splicing regulatory protein 1): neurodevelopmental disorder with spasticity, seizures, and brain abnormalities (OMIM:620001)
- JKAMP (JNK1/MAPK8 associated membrane protein): neurodevelopmental disorder with seizures and impaired intellectual and language development (OMIM:621533, 2/2)
- SPTSSA (serine palmitoyltransferase small subunit A): spastic paraplegia 90A, autosomal dominant (OMIM:620416, 2/2); spastic paraplegia 90B, autosomal recessive (OMIM:620417, 1/1)
- TSEN15 (tRNA splicing endonuclease subunit 15): pontocerebellar hypoplasia, type 2F (OMIM:617026, 1/4)
- TEFM (transcription elongation factor, mitochondrial): combined oxidative phosphorylation deficiency 58 (OMIM:620451, 2/6)
- SPOUT1 (SPOUT domain containing methyltransferase 1): neurodevelopmental disorder with poor growth, seizures, and brain abnormalities (OMIM:621154, 1/13)
- SLC4A10 (solute carrier family 4 member 10): neurodevelopmental disorder with hypotonia and characteristic brain abnormalities (OMIM:620746, 2/5)
- CASK (calcium/calmodulin dependent serine protein kinase): X-linked intellectual disability, Najm type (ORPHA:163937, frequent)
- NOTCH3 (notch receptor 3): autosomal recessive cerebral arteriopathy with subcortical infarcts and leukoencephalopathy 1 (OMIM:621295, 2/2)
- GTF3C3 (general transcription factor IIIC subunit 3): neurodevelopmental disorder with dysmorphic facies, brain anomalies, and seizures (OMIM:621201, 1/1)
- NUS1 (NUS1 dehydrodolichyl diphosphate synthase subunit): congenital disorder of glycosylation, type Iaa (OMIM:617082, 2/2)
- CAMLG (calcium modulating ligand): congenital disorder of glycosylation, type IIz (OMIM:620201, 1/1)
- NFU1 (NFU1 iron-sulfur cluster scaffold): Multiple mitochondrial dysfunctions syndrome type 1 (ORPHA:401869, occasional)
- TMTC3 (transmembrane O-mannosyltransferase targeting cadherins 3): lissencephaly 8 (OMIM:617255, 9/9)
- ELFN1 (extracellular leucine rich repeat and fibronectin type III domain containing 1): Dursun-Ozgul neurodevelopmental syndrome (OMIM:621344, 1/2)
- RARS2 (arginyl-tRNA synthetase 2, mitochondrial): pontocerebellar hypoplasia type 6 (OMIM:611523, 1/3)
- PGBD5 (piggyBac transposable element derived 5): neurodevelopmental disorder with seizures, hypotonia, and variable spasticity (OMIM:621482, 1/5)
- HECTD4 (HECT domain E3 ubiquitin protein ligase 4): neurodevelopmental disorder with seizures, spasticity, and complete or partial agenesis of the corpus callosum (OMIM:620250, 2/7)
- SEPSECS (Sep (O-phosphoserine) tRNA:Sec (selenocysteine) tRNA synthase): pontocerebellar hypoplasia type 2D (OMIM:613811, 3/3)

Identifier: HP:0034353
Synonyms: Extremity spasticity; Limb spasticity; Spastic extremities; Spastic limb; Spastic limbs; Spasticity of extremities
Parent terms: is a Spasticity
Child terms with annotated genes: Spastic diplegia (57); Spastic tetraparesis (81); Lower limb spasticity (286); Spastic tetraplegia (127); Upper limb spasticity (40); Spastic hemiparesis (4)
